Set: CHD2 H1-hESC hg19
Species: Homo sapiens
Database: Enrichr library ENCODE TF ChIP-seq 2015
Set type: target genes near binding peaks of a transcription factor in ChIP experiments
Resource: http://genome.ucsc.edu/ENCODE/downloads.html

Genes (2000):
PEBP1, CPNE3, STX16-NPEPL1, RSRC2, NEURL2, RNF8, IQCC, TMEM184A, ZNF232, ADCYAP1, RBBP9, EXOSC7, C16orf54, PDE3B, RRAGA, SLC1A5, TSC1, BUD31, BAMBI, VASN, ATP6V0C, DHFR, RPTOR, CEP290, LOC100287015,
TPRKB, TMEM41B, SAR1B, GFRA2, MOB3B, ELAPOR2, TWF2, ATXN1L, SEC16A, CD59, GBA1, ZNF714, ID2, MICU1, RABL3, MIR3655, TOP2B, MAP2K2, ALKBH4, MED30, LOC100507495, DARS2, PIPOX, B3GALNT2, LOC84931,
ZNF211, COLCA1, RASGRP1, CPNE4, ARG2, SLC30A5, UBAC2-AS1, P2RY1, CENATAC, LOC644714, SAAL1, NECAP1, FBXO11, ALG1, ODF2, HIF3A, H2AC25, EPHX2, SEC31A, LOC100129518, B9D2, MRPL44, ZNF804B, ZFAND2B, CD68,
NDC1, GAK, CBX3P2, SUZ12, ARMC1, BMP4, NAGPA, DDOST, COA6, APC, RAD51B, C16orf86, SPDYA, PHB2, SPRED2, NOP58, AOPEP, CDH1, MCM2, EHD3, SAP30L, KLHDC1, PMVK, ZNF569, SDHA,
RSPH14, RHCG, RNF146, RIC1, SFXN3, FARP2, PSMG1, TBPL2, CCDC152, SNHG15, GBGT1, XXYLT1, HINT2, ATP1A3, PDZD4, NCAPG2, FSIP1, CYB561D1, FBXO24, CFL1, DIP2B, GTF2A2, ABHD13, FLNB, MATK,
ALS2, NXPE3, PALM2AKAP2, CDC42SE2, TMEM129, ZNF441, QSOX2, SLC35B4, IK, ZNF205, CCDC117, ATR, TOX4, BEX1, ZNF816-ZNF321P, SAE1, GPR139, CKMT2, NPRL3, AURKB, CFAP46, TARDBP, USP2, ST6GALNAC5, ZNF862,
HOXA9, TBCD, KCTD12, PKN3, BLM, MIR4707, CDKN2AIP, UBE2G2, NSMCE2, PNRC1, GTF3C4, EGFEM1P, UBQLN1, SLC25A44, DDX31, JAK2, KIF18B, SEC22B, LYRM9, MRPL40, BRMS1, YRDC, CFAP53, MIR4754, SGPL1,
JAKMIP2, ZNF784, CARHSP1, DMAC1, GINS4, NAT9, NRDC, PSIP1, CCDC169, PIERCE2, FDPS, URM1, MRPS33, CNTNAP2, LAD1, IL4I1, EPHB1, SCD, C8orf82, IRAK3, SLC9A7, TTC21A, LOC144571, HMG20A, BORCS8,
NUP210L, TEFM, CCDC63, ZNG1E, LOC100130691, LOC643387, ZBTB24, STX16, GIT2, CCDC169-SOHLH2, RFXAP, UNC119B, ACP6, SYTL1, ZNF148, RABEPK, GORAB, DNAAF10, CFAP92, OSER1, CCP110, CCDC181, EARS2, PLD2, ZBTB3,
TMEM41A, PPP2CB, ANKMY2, LOC100270804, RRP12, PIGG, SEPTIN7P2, ANTXR1, ATP5MF-PTCD1, PJA1, NDN, XRCC1, DUS1L, PHOSPHO2, MCM8, FAAP24, DTX3L, DHX38, REC114, MBTPS2, DR1, DRG1, PLEKHB1, KATNAL2, DHX8,
RNF216P1, NUDCD3, ALG10B, SELENOK, DCP1B, AGL, ZNF566, TMEM127, LOC100499227, IGHMBP2, MED1, ARL5A, TK1, SF3A1, ZNF625, SMC4, FBN2, OXNAD1, PDCD7, VPS72, PCNX2, ZNF625-ZNF20, ACAA2, PTPMT1, CSRP2,
RPL24, KIF5B, MRPL20, MIS18BP1, LOC150776, ZNF600, ATRIP, HMGCLL1, SYS1, LOC100268168, UBE3A, NCAPH2, STARD3NL, ZNF287, ING2, CENPE, EIF3L, TMED3, NUP98, GATM, NDUFA9, TRIM54, MAGEH1, BTN2A1, SLC52A2,
SLC9A2, DRC1, ZMYM2, GRB14, ZBTB26, ZNF180, CIBAR1-DT, SOX4, GRSF1, SDCBP, SMIM43, HELQ, CROT, RIF1, SPATA6, SALL4, GPX4, CCDC43, CCDC174, GPHA2, TTC27, DLST, TCP11, OAZ2, TFIP11,
ZNF530, RELT, SUCLG1, ASH2L, PPP3R1, POM121C, GOLT1B, TYW1B, WLS, PDHB, HPCAL4, LYPLA2, RSL1D1, TLX1, SLC35F6, CLCN5, ZNF675, FLJ40852, PTBP1, LOC284798, TRAF1, SPRED1, POMT2, XPO5, BUD13,
ALDH1B1, SLC31A2, MRPL49, RAMAC, OSCP1, CFAP47, TMEM120A, ZNF737, TIPARP, RLF, TMEFF2, CHTF18, ZNF160, MFAP1, TRIM14, ZNF780A, KICS2, CCDC138, BUB3, ARMC9, DDX5, GASK1A, CRY1, ELOC, DRG2,
SLC7A3, TXNL1, ZNF444, SNX24, ACOX3, NUDT21, PABPC1L, ANXA6, GINS2, PRDX2, ZNF71, PWP1, CHAF1B, DNMT3A, TES, RPS27, PCLAF, ABHD5, QRICH1, PRPF18, MLX, ZNF239, SNTB2, LOC100130581, DDX59,
ITSN2, SCAND3, PPP1CB, BMS1P4, TRMT61A, PBK, LY75-CD302, ATG4C, MRPS18A, ZNF671, BEND3, UPK3B, DYNLRB1, ARF6, H4C8, TRPM7, RABGEF1, CIAPIN1, VPS37B, LINC00954, MIR564, MMUT, PCID2, FANCM, SH3RF1,
GBF1, CSPP1, TMEM147, CLEC16A, CCDC39, VPS33B, ERG28, DCUN1D5, ERGIC3, RBM33, APOB, BAG4, VDAC3, RPS16, CCNDBP1, TENT2, ERICH6B, ARSD, FAM8A1, UBE3C, MSH4, AGBL2, TUT1, FKBP11, PAFAH1B2,
LOC100128788, PTAR1, ZNF532, KARS1, OST4, MRPS2, MARS1, HMCES, PTPRN2, ENTPD7, ARF1, TEDC1, ZFP3, CHD4, ARL8B, SPG21, MCM5, PYGO2, AFDN-DT, ADPRS, VPS33A, ANAPC2, PDE4A, COASY, MARCHF8,
FEZF2, PSMG4, COX16, C3orf38, TEX10, ARHGAP12, EIF3G, MPZL1, SRFBP1, LEMD2, MIR1207, SRD5A3, C1orf216, ZBED8L, TM7SF2, OSR2, RMI2, EPCAM, SPAG8, BBS1, ZNF695, BCKDHB, DDX55, GATAD1, HILPDA,
RDM1, TIGD6, AKAIN1, CUEDC2, RANBP6, RPS27L, FOXC2, LOC100505894, ANO3, DYNLT2, KRT18, KANSL2, PURPL, SSX2IP, INTS11, NDUFA1, IL6ST, SPIN3, RPS10-NUDT3, DCPH1, ZNF763, TSPAN33, LLPH, AFF4, RUVBL1,
CCDC82, VPS13B, SNHG8, ABCA17P, SAP18, SURF2, TMEM229A, FABP5, TRAPPC5, DHRS1, TSFM, RNF167, DNAJA1, RBAK-RBAKDN, PSMC1, SCRN2, NAGA, KCNK5, CIRSR, EPG5, B4GALT7, CALB1, ZNF493, IFT140, H2AJ,
CGRRF1, CKAP2L, ARHGAP19, TAGLN2, RBM28, ECD, LOC100128338, FBXL6, ACOXL, E4F1, H2BC14, FKBPL, ZCCHC8, SART1, ZNF564, TMEM42, KRR1, DGUOK, QTRT2, SIKE1, USPL1, NELFA, POC1A, USP15, NT5DC3,
ZNF786, DEDD2, ZNF470, CCPG1, RBM14, PAX6, ANKRD27, ZFAND1, DDX21, SNORD6, RNGTT, PNPLA3, DYNLT2B, CUL4B, DNPEP, ERLIN2, ENDOV, NDUFA6, UBE2L6, PCNA-AS1, LSG1, PIWIL2, LOC441242, RNF114, IER5L,
AASS, GRM1, ARB2A, BRF2, AUP1, CCDC69, RUNDC3A, GADD45GIP1, AP2A2, COMMD8, MRPL38, LMBR1L, LOC285084, CLCN6, SETDB1, ATF7IP2, ZNF816, FOXD2-AS1, MRPL43, GLRX3, LOC283335, MED23, GPATCH8, TOMM22, DELE1,
ALKBH8, GTSE1, FBXO4, AHI1-DT, DRC12, TTLL5, IPO7, DGAT1, RNF122, LRBA, SNX9, BCL6, RCHY1, EFHC1, WDR7, ZMAT3, PUF60, TPD52L1, COPS2, UBE3D, C1QTNF4, PAGR1, PHKA2, TLL2, IMPA1,
AASDH, LACTB2, DKKL1, CTAGE1, NUF2, GGACT, ZNF397, NDUFAF7, PRKRA, ZNF253, NCCRP1, FRA10AC1, LPAR1, LOXL2, ZNF502, MYO5B, NOD1, USP53, SBDS, EFTUD2, BMP8A, SPICE1, WDR31, CAMK4, MGA,
CNOT9, TXNRD3, KDM4D, RDH14, ACBD5, PLA2G3, LAMTOR4, KIF22, CCNB2, PSMA6, AARS2, SKA2, SCRN3, VTA1, LOC144742, THOC1, DIDO1, SHCBP1, NOP53, ARL6IP1, HDAC3, ZNF781, NOC4L, TOR3A, LOC100131067,
PMPCA, PPP1R14A, ZNF23, KIF3A, PRPF6, LRRC36, ACTL6A, ZFP42, SVOP, MIR22, SPATA4, SRCAP, AANAT, HYCC1, GATC, NDUFA5, THOC2, CIP2A, SSNA1, GNS, LRRC59, RAB30, ASL, FAM174B, HNRNPA2B1,
ZNF346, B4GALT6, OTUD6B, PRAF2, CADPS2, ZNF621, LMLN, NEU1, MIR3667HG, RPL23A, IQCE, SUMO1, STYK1, ZNF286A, CYBRD1, RTN4, C11orf58, CNNM4, COQ9, HIGD1A, KLC1, DCXR, DNAH6, TESMIN, WBP2,
SNRPD3, RAB9A, CLUHP3, CYB5R4, SRP14, DHRS7B, PIK3R3, RRAGD, R3HCC1L, NEUROG3, ZNF805, C17orf75, SNIP1, DCDC1, GNG5, SLC39A1, DLG1, GUK1, ALKBH2, WSB1, COQ10A, ACER3, GPR37L1, ZNF700, PFN4,
XRCC3, PHKG2, CWF19L1, GOLGA7B, DET1, CACFD1, XRCC2, PPIG, DSTN, SRSF1, USP34, ONECUT1, DNAH3, KIF21A, PGPEP1, LOC100272217, EFNA4, MLF1, ETNK1, MED8, COL1A1, TKT, TCIRG1, ZNG1C, TPST1,
COG1, CMTR1, MAPKAPK5-AS1, YKT6, KIF2C, TOR1A, PGM5, UNC5D, SASS6, SEC22A, RIOK1, THUMPD1, LAMP1, SH3RF3, ADPRM, CASP9, DIS3L2, TAF1C, BCKDK, PRIM2, LOC100506305, SELENOT, DPY19L1, SDC2, PTPRZ1,
RPUSD3, WDFY1, TOR1AIP2, UBA3, GON7, SPRTN, NPHP4, RPA1, ZNF225, RAB4A, SLC25A16, ZMYM1, NR1D1, SNORA17A, THSD1P1, RARA, ZC3H7B, MRPS31, RBM23, P2RY2, ABCA11P, SLC37A4, TMF1, SEC13, MC1R,
IP6K2, DBN1, THADA, ZNF664-FAM101A, ZNF664, MT1E, ZNF174, RUBCNL, GALNT2, CIDEA, MCPH1, DISP1, RBM19, MAD2L1BP, ANKEF1, GSTA4, ENTREP1, RIPK4, SPAG5, TMEM107, CCDC15, FAM241B, LOC100287042, CFAP68, ZNF184, NIBAN1,
TCTN2, SUPT3H, NAA35, KIF4A, TMEM135, TMUB2, IRAG1-AS1, MCMDC2, LRRTM1, LOC730102, PAK4, LOC100652791, CASTOR1, BORCS6, ZBTB4, ARFIP1, ABAT, PNN, YARS2, PPM1G, GPS1, ALG14, USP22, KIAA1586, DNAJA3,
SELENOM, EID3, CCDC159, HSF2BP, DBT, PAXBP1-AS1, TRIM37, ZNF670-ZNF695, DEPDC1B, EIF3D, FUT1, RPL37A, LINC02872, PLEKHM3, HOXA7, OFD1, CPZ, MAD1L1, TTC9B, TCP11L1, FGF5, PPP1R2, CATSPERE, PEX5L, ZNF766,
UCK1, CAB39L, CAPN1, CCDC66, NCAN, NBAS, TPM1, METTL3, SYCE2, TMEM126A, TWNK, FGD6, UBE2W, RBAK, AHI1, METTL23, MRPS16, CYB5R5, PORCN, NPPC, SPATA7, TFRC, MIR1248, LIPA, MYO10,
CUL4A, ANKRD2, PLCXD1, DNAAF11, MFGE8, SAP30BP, CC2D1A, CDT1, TRPC4, ARFGEF1, SAV1, BBS5, MCRS1, SNORA65, MLF2, DHODH, MED15, WAPL, CNTNAP4, ZNF594, GRAMD1C, SPNS1, MED9, SNRPB, INPP5B,
CASP2, DUSP11, PRKAA1, TYMSOS, BACC1, SZRD1, CBFA2T2, POP1, MED7, ZNF506, RGS16, EXOSC9, TRMT11, PPM1L, XRCC6, CELF1, CTR9, SYCP1, VGF, FBXO40, SRRM3, ASTE1, TNS2, FIP1L1, SKAP2,
PRIMPOL, MARCHF10, MIR100HG, GNAL, NDUFV2, CEBPZ, NPY1R, DPYSL3, RNF212, C3orf62, AFAP1, NAPB, RPS10, DDHD2, MANBAL, PRR14, EEF1AKMT1, TTC23L, SETD7, ENTPD3-AS1, ARHGAP19-SLIT1, PRDM6, TRAPPC11, NME9, JMJD6,
CALU, HNRNPUL1, CLCC1, LOC645513, MRPS26, POP5, SAC3D1, POLR3D, LOC554206, KIAA0319, C2orf69, LOC100132273, TMEM141, ACCS, ZNF837, POLR2B, BTAF1, ATG16L1, EDRF1, MAPK8IP3, RAD21L1, ZFP2, VIL1, KRTCAP2, EXOSC3,
RNF166, NAP1L1, PNKP, RHOJ, CTU2, KRT8, TMEM101, CNTN1, EIF1B, MMAB, NSUN5, PSPH, STK32A, IKZF3, HSBP1L1, LRRC57, CPOX, BATF2, CNIH1, TRAPPC13, SEPTIN9, SGSM3, RLIG1, TXNRD1, CCDC178,
NEK7, NDUFAF6, NDUFAF4, BIVM, NAPA, CCDC88C, HASPIN, TYW1, SWI5, CNPPD1, CCDC25, FRS2, PDCD5, DNAAF2, MIPEP, RFT1, GGCT, DHCR7, MEGF10, GORASP1, NDUFA2, ZCCHC4, LYAR, RPF2, CHN1,
GPATCH3, DPEP3, SLU7, DNASE2, ATF7IP, SLC39A9, WDR53, EVC, WSCD2, CEND1, SIRT6, CPLANE1, ZNF425, LOC100130275, GXYLT1, ERCC6, PGK2, POU2AF3, MPI, RPS9, NHLRC3, SYS1-DBNDD2, H3C13, TACSTD2, ZBTB1,
AAAS, ZNF670, SMARCD2, CCDC9, ARHGEF18, RPS15, ATG2B, MIB2, RAVER2, NIPA1, DSCC1, EID2, KCNJ8, ZCCHC9, SLC20A1, SLC37A3, KIAA0825, APBB2, NLE1, NEK1, ELMOD3, AAMP, IRAK2, PTPDC1, VPS4B,
OCRL, CCNT2, ACVR2B, U2SURP, SLC12A6, SSH2, GLO1, TBCA, PGBD4, GLT8D1, IL10RB, SNORD35A, PMM2, SYT13, GLIS3, FXR1, LENG9, ZDHHC9, NUP93, KAT2B, TTLL6, MIR3917, FBXL17, PUS7, PAQR3,
CBLC, ANKRD17, TRUB1, PPHLN1, TBC1D23, LIN7C, ARMCX5-GPRASP2, FANCL, NDUFB10, PELI1, ATPAF1, BET1, TBC1D22B, INTS13, DDX47, KCNA4, CCDC12, RPL3, FCF1, PHOSPHO2-KLHL23, NDUFAF5, TJAP1, XYLB, COQ10B, MAPKAP1,
ZNF321P, LCLAT1, DNAJC8, GIGYF2, CRB3, DEPDC5, HSPA13, TTK, HEY1, INIP, RICTOR, TUBG2, SP2, THOC5, ZCRB1, MARVELD3, RSAD1, SEMA4A, NFS1, PDCL2, QTMAN, KLHL8, B9D1, SUPT5H, APIP,
CARS1, SUCLA2, CD209, RPL13, HACD2, CCDC121, SLC30A7, COA5, BUD23, LOC254100, MRPS30, PRPSAP2, PLIN3, FAHD2A, ZNF35, LINC01547, SF3B1, MYG1, COMMD9, SPTLC1, CDK10, CD40, SDHAF1, JUNB, KPNA2,
ATL3, TBCEL, UEVLD, IFT38, LOC100498859, TSPYL5, PLEKHA1, DNTTIP1, TMC6, GAPVD1, MCM3AP-AS1, MSC, SDHAF2, FAM227B, GSTZ1, LOC283481, DPY30, LRRC27, GUCY1B1, WRAP73, TCEA1, USO1, NBEAL1, GPR143, NUP62CL,
ALOX12, COX6B1, UBR7, ZNF876P, MRPS10, ZNF826P, CC2D2B, LOC645166, AKT2, ZMYM6, KYAT1, OVCA2, SAMHD1, TTBK2, LIN7A, TRNAU1AP, MRPS21, ENTPD4, LOC339290, UPK1B, LOC652276, ADNP2, POLD1, MPP1, CPSF2,
OSGEP, DNAJC28, NDUFA11, TBCE, OIP5, TGIF2, PPIH, HEY2, ZNF829, PARVA, DNAJC1, SARAF, LRP10, ZNF85, PALD1, CUTA, ATG12, LOC100132215, SPRYD4, CEP55, PNRC2, MED21, PEX26, ERICH5, TSPAN3,
GPM6B, H2BC8, ZNF526, GOLGB1, GLI4, USP30, SKA1, SECISBP2L, ABI1, PABPC4, ZNF844, GNAO1-AS1, ZNF132, LOC153684, SYNPR, ZNF229, OSBPL11, ZNF630, SF3B5, IFT81, RBM14-RBM4, PACC1, LOC100630918, LOC100294362, CFL1P1,
DYM, LOC100507564, ZNF273, UBB, FAN1, ECHDC2, CUL2, SENP2, ZNF563, RPS29, FASTKD1, LOC100506866, TMEM192, PAM, RIMOC1, DDX4, CAPSL, LOC648809, MED25, DPH7, HMGN3, METTL14, LMCD1, MAK16, PSMD4,
CBX8, TMEM25, LAP3, GCH1, RAB8A, SEL1L2, KLHL28, GET4, NAT14, NRN1L, TRIAP1, PARP2, ZNF334, ATP1B3, MID1IP1, SEC14L2, INTS9, BRMS1L, SH3GL3, NEDD4, VTI1B, SLC25A37, LONP2, ATP1A1-AS1, RPUSD2,
PCNA, TRIP4, DAGLB, CTNND1, ABHD4, MARCHF7, UPF3B, MRPL15, OSBPL8, FKBP2, CARS2, ARSK, PKD2, CAMK2A, COG8, CHRNB2, CDIP1, AMT, TRMT1, STK38, ESX1, RPL11, MYO5A, TROAP, TTLL10,
CANT1, APPBP2, METTL4, WDR25, NTHL1, NUP85, FAM120AOS, CCDC28A, RP9P, RRM2, CRCP, DXO, CD99L2, ELAC1, PRR13, PREPL, MYEF2, EPS15, ULK2, NUBPL, TPP1, H2BC9, NDUFAF1, LOC339529, TRAPPC2L,
CFAP410, ACP2, ZNF17, LOC730227, CCDC71L, TPCN2, RTL10, ZMAT4, RRP1, CREB3L2, LOC728752, LOC340037, POLR2C, TOPBP1, C1S, PTPN18, NDUFAB1, RPL31, GOLGA7, SCCPDH, MED27, SV2A, HAUS2, CHD9, NCKAP1,
EXTL1, MARCKSL1, NAF1, IFT172, FAM86HP, HSD17B10, EIF2B3, ZSCAN21, MAST4, USP44, ZNF788P, CCND2, PSME3IP1, CXCL2, LOC338739, METTL22, RSPH4A, LRRC8B, ZNF767P, ANOS1, COPS7B, EIF4EBP2, TTLL4, CDKN3, ATG7,
TERC, GSTT1, C1QBP, SPEF1, KRT19, RGS9, ACTL6B, TPMT, PLXNB2, RNF32-DT, UBA6, GADD45A, BTN3A1, STMP1, ANKRD34B, GPKOW, TBC1D19, RNF123, TRMT10B, YJU2, FZD10-AS1, MTERF2, SIT1, TTC23, APTX,
SMIM15, PDIA4, MAFF, ECT2L, KBTBD6, CEP164, MCTS2, ZC3H10, CDC26, CLU, CCNJL, NFASC, MTIF2, CEP43, ETFA, ZNF135, RPN1, NPTN, ZNF33A, EIF2B1, DAW1, RHPN1, MAF1, CHRAC1, WASHC2A,
DHX57, ZNF354B, AGGF1, RHOA, ENOPH1, INO80B, ZNF593, INTU, GAS2L1, C8orf48, TBC1D13, MITF, MYO1E, COL11A1, TRAFD1, LIG3, DNAJC18, KIF20B, NANP, LY75, GLG1, NDUFA13, MCCC1, ZFPL1, LIG4,
CEP68, RNF130, TMEM183A, MTRR, NDUFB6, DDX25, VANGL1, UTP11, RNF141, ERCC3, ZNF776, GPX8, ABHD2, ZNF682, TMEM106B, HMGN5, C5orf58, FBXW11, SOD1, WDR18, NEIL2, CSNK1D, PYCR2, LOC151174, HIF1AN,
ZNF443, BANP, EXD3, C1RL, TMEM14A, METTL2A, DNAJC11, ESPL1, ZRANB3, F5, ZDHHC16, NUFIP1, JADE1, PIGV, EXOSC6, POGLUT2, TBCCD1, SS18L2, EPOR, CIMIP1, CFAP119, CWC25, SUB1, CES3, NAXD,
VPS26C, MRPL17, CAHM, ZNF587, ANGEL1, AQR, ZNF485, METTL2B, ZNF770, MAP1B, MRPL45P2, YWHAQ, HDDC3, CHCHD1, ARFGAP1, CHST12, EFCAB7, LOC100505549, RANBP2, SNHG11, SLC39A3, IFI27L1, PRPF4, NELFB, ZNF626,
LOC100271836, EPS8L1, YJU2B, TRIM65, NHLRC1, MYB, C9orf78, RPS3A, RNF32, DCK, PSMA3, NTF3, JAKMIP1, RANBP3, PCP4L1, COPG2, FLOT2, ASB7, NPL, CALB2, DHX40, CIAO2A, SOX9, FAU, RPL26L1,
EIF2D, DCTN6, EXOC6B, CDPF1, LOC729506, ANKZF1, NPM3, SPAG16, UBE2D2, MYO5C, ZFP1, SAMM50, FAM47E, XRCC4, BBS9, DAB1, FRMD6-AS1, TRAM1, CTNS, KCTD18, ACTR5, SMG8, UBE4A, ATP5F1B, CLCN7,
SNURF, NDUFV1, LOC257396, SEC23IP, AP1M2, ASAH2B, L3MBTL2, DNAL1, CAPRIN2, CENPC, FBXW9, NOL8, ORC5, KATNA1, MRPL21, RPS6KB2, MRM3, PTPRK, ZNF740, NMT1, PPP1R35, SNRPF, GAR1, YBX3, GALNT11,
SUOX, PARK7, ZNF707, ZNF519, CYB5R2, COL4A1, SAFB2, CENPF, FUT4, MRTFB, MELTF-AS1, ZNF282, COX7B, ZNF256, DNM1L, HACL1, ZNF474, PLEKHF1, MRPS9, XTBD1, HLA-E, SPAG6, MSRB1, THAP6, NR1H2,
POFUT2, LOC100132774, UNC13B, ATP5MF, FAM149B1, THRAP3, NSMCE4A, GLS2, DGKE, SAXO6, GLOD4, RUSF1, N4BP2, SF1, ZNF292, TERF2, TBX6, POLR2I, TDG, C10orf88, STAT2, FANCG, UBA52, LOC100506939, UTP20,
KITLG, GEM, TAF9B, POLK, ZNF69, HEATR5A, CDK1, SYNDIG1, AGPS, C12orf57, SUMO3, FBXL2, KIF18A, C7orf57, UQCRC1, POFUT3, INO80B-WBP1, SLC35B3, SOX13, ZNF578, UBQLN2, ZNF878, URB2, ZNF224, LOC284408,
UPRT, MAGEF1, SLC38A7, YWHAG, TMEM183BP, TRAPPC4, DCC, E2F8, FBXL9P, LHX4, APOE, PSMA8, AGAP2-AS1, TAF12, RPL30, BOLL, ENY2, ERI3, ZNF552, MAPKBP1, AMN1, ZNF629, PDCL, MIR4519, SDF4,
KNOP1, PPP3CC, MTMR7, GANAB, LRRC58, TRAF6, C1D, NFKB1, ZNF607, CNN1, C7orf25, REC8, PIK3C3, CSNK1G3, LOC254128, SMARCA5, ETAA1, ARL4D, UBA2, KNL1, JPT1, TNS1, NSMAF, CILK1, MOGS,
ZNF8, CCDC51, ATG16L2, PTCD1, SMIM20, MFN1, GCSH, TM9SF1, REEP5, MAP1LC3B, SLAIN2, CCDC13, AP1B1, APLP2, TCHP, SEPTIN11, EOMES, ZC3HC1, ADH5, PHF6, DNPH1, TGS1, POU4F1, EIF4G1, HROB,
LOC389705, C19orf53, CIT, LIPT1, MRPS25, PELO, RWDD3, CYP4V2, H2AZ2, IFFO1, EPN1, SMU1, EFCAB12, MNX1, RBM45, LANCL1, SLC9A7P1, GADD45B, RNF150, ENOSF1, NSUN3, STK16, BOD1, SNHG7, ETFB,
ULBP3, EMC3, TMEM106C, GEMIN5, IGSF22, H3C8, EXOC2, EMB, ZSWIM2, NAA38, POLR1F, ASNSD1, GET1, RETSAT, DZIP1, CPAP, NIPSNAP3B, BLZF1, TIMM29, NSMCE1, SLC9A3-OT1, GMPPB, ZNF771, LOC100128881, ELOF1,
OTUD3, C2CD4B, RAB1B, STEAP3, ZNF233, TAF2, GFOD3P, SNORA81, KRCC1, LRRTM3, DUSP1, ZNF337, PNPT1, INTS5, MTFR1, AARS1, VMA12, DNAI1, APRT, NOL10, PI4K2B, PILRB, ZDHHC4, LOC401397, MYOCD,
RASSF2, STOX2, DLX6, BCAR3, LOC202781, FUNDC1, NFYB, ERBB2, ERCC6L, SC5D, CDKN1C, GTF3C5, IPO4, LOC100129917, IL12A, MRPL52, RPP30, ZNF417, AP2M1, GPR160, MAGOH, GLB1L3, ABCC5, TBC1D14, LOC100506668,
CIB2, EPM2AIP1, USP45, PPP2R3A, CDC37, PXT1, JMJD8, RPL41, CDH10, TMEM9B, HAUS5, GID4, ZNF227, UGT3A2, PSMB7, XRCC5, USE1, CEP76, ICE2, PDS5A, CLDND1, BORCS8-MEF2B, NOB1, LOC100129845
